# pyrimidine dimer repair by nucleotide-excision repair

Organism: Bos taurus
Source: Gene Ontology annotations
Aspect: biological process
Evidence codes: IEA electronic annotation

The repair of UV-induced T-T, C-T, and C-C dimers by the recognition and removal of the damaged DNA strand from the DNA helix as an oligonucleotide. The small gap left in the DNA helix is filled in by the sequential action of DNA polymerase and DNA ligase.

Genes annotated directly (1):
- SIRT1 (sirtuin 1): involved in, IEA

Identifier: GO:0000720
Parent terms: is a nucleotide-excision repair; is a pyrimidine dimer repair
